Organism: Rattus norvegicus
Source: Gene Ontology annotations
Aspect: biological process
Evidence codes: ISO sequence orthology; ISS sequence or structural similarity

Genes annotated directly (3):
- Ube2m (ubiquitin-conjugating enzyme E2M): involved in, ISO
- Chmp2a (charged multivesicular body protein 2A): involved in, ISO
- Poc5 (POC5 centriolar protein): involved in, ISS; ISO

GO term: negative regulation of centriole elongation
Any process that stops, prevents or reduces the frequency, rate or extent of centriole elongation.
Identifier: GO:1903723
Synonyms: down regulation of centriole elongation; down-regulation of centriole elongation; downregulation of centriole elongation
Parent terms: is a negative regulation of cell cycle process; is a regulation of centriole elongation
Regulates: negatively regulates centriole elongation
